FGL1 (Homo sapiens): relations recorded in MSigDB transcription factor motif sets

FGL1 has its expression controlled by ESRRA; FOXA1; FOXO4.